GO term: COP9 signalosome
Species: Rattus norvegicus
Database: Gene Ontology annotations
Description: A protein complex that catalyzes the deneddylation of proteins, including the cullin component of SCF ubiquitin E3 ligase; deneddylation increases the activity of cullin family ubiquitin ligases. The signalosome is involved in many regulatory process, including some which control development, in many species; also regulates photomorphogenesis in plants; in many species its subunits are highly similar to those of the proteasome.
Identifier: GO:0008180
Synonyms: COP9 complex; CSN
Parent terms: is a nuclear protein-containing complex
Aspect: cellular component
Evidence codes: IBA biological aspect of ancestor; IEA electronic annotation; ISO sequence orthology; ISS sequence or structural similarity

Genes annotated directly (9):
- Plcg1 (phospholipase C, gamma 1): part of, ISS; ISO
- Cops6 (COP9 signalosome subunit 6): part of, IEA; ISO
- Cops8 (COP9 signalosome subunit 8): part of, IEA; IBA; ISO
- Sla (src-like adaptor): part of, IBA
- Cops7a (COP9 signalosome subunit 7A): part of, IEA; ISO
- Grb2 (growth factor receptor bound protein 2): part of, ISS; IBA; ISO
- Cops7b (COP9 signalosome subunit 7B): part of, IEA; IBA; ISO
- Lat (linker for activation of T cells): part of, ISS; IEA; ISO
- Themis (thymocyte selection associated): part of, IEA; ISO

Genes annotated directly: part of, IBA; IEA; ISO (5):
Cops5, Gps1, Cops3, Cops4, Cops2

Genes annotated directly: part of, ISO (11):
- Basp1 (brain abundant, membrane attached signal protein 1)
- Cops9 (COP9 signalosome subunit 9)
- Dcaf1 (DDB1 and CUL4 associated factor 1)
- Hsp90ab1 (heat shock protein 90 alpha family class B member 1)
- Hspa1a (heat shock protein family A (Hsp70) member 1A)
- Hspa1b (heat shock protein family A (Hsp70) member 1B)
- Hspa1l (heat shock protein family A (Hsp70) member 1 like)
- Hspa5 (heat shock protein family A (Hsp70) member 5)
- Myh9 (myosin, heavy chain 9)
- Tmod1 (tropomodulin 1)
- Wdr6 (WD repeat domain 6)

Genes annotated directly: colocalizes with, IEA | part of, ISO (7):
- Dynll1 (dynein light chain LC8-type 1)
- Epb41l2 (erythrocyte membrane protein band 4.1-like 2)
- Amot (angiomotin)
- Nckipsd (NCK interacting protein with SH3 domain)
- Amotl1 (angiomotin-like 1)
- Flot1 (flotillin 1)
- Dock7 (dedicator of cytokinesis 7)
